Organism: Homo sapiens
Source: Harmonizome dataset NURSA Protein Complexes
Set type: protein complex
Association: protein-protein complex associations by identification of protein in complex recovered using IP-MS
Measurement: protein complex by immuno-precipitation followed by mass spectrometry

Genes (155):
ACIN1, ACTC1, API5, ATAD2, BLM, CBLL1, CCAR2, CDC5L, CFAP20, CNOT1, CNOT12, COIL, CPSF6, CPSF7, DCD, DDX17, DDX19B, DDX21, DDX39A, DDX3Y, DDX46, DDX5, DDX50, DDX52, DIDO1,
DNM2, DSP, EEF1A1, EEF1A2, EEF1G, EIF4A1, EIF4A2, EIF4A3, ELOA, FIP1L1, FNBP4, FNDC11, GCN1, GTF2I, HCFC1, HNRNPK, HNRNPM, HSP90AA1, HSP90AB1, HSPA1A, HSPA1B, HSPA1L, HSPA5, HSPA8, HSPB1,
IGFBP3, ITGAM, KIF11, KIF22, KIF23, LDB2, LMNA, MAD1L1, MATR3, MDC1, MDH1B, MKI67, MSH6, MTA2, MYH1, MYH14, MYO18A, NAT10, NCBP1, NDRG1, NIBAN2, NOLC1, NOP56, NPM1, NUDC,
NUDT21, NUMA1, NYAP1, P3H1, PABPC1, PARP1, PAXBP1, PBRM1, PCBP1, PCBP2, PELP1, PHGDH, PIAS2, POLDIP3, POLR1A, POLR1E, POLR1G, PPP1R10, PRKDC, PRPF40A, PTBP1, PUF60, RACGAP1, RANBP2, RAVER1,
RBBP4, RBBP6, RBM15, RBM25, RBM26, RBM39, RFC1, RFC2, RFC3, RFC4, RFC5, RIF1, RPA1, RPA2, RPLP0, RPRD2, RUVBL1, RUVBL2, SCAF4, SEC31B, SLTM, SMARCA4, SMARCC2, SNRNP200, SRCAP,
SRRM2, SRSF1, SRSF7, TARDBP, TBL3, TCOF1, TOP1, TOP2A, TOP2B, TRA2A, TRA2B, TRIM28, TRIP13, TRRAP, TUBA1B, TUBA1C, TUBA3E, TUBB, TUBB2B, TUBB3, TUBB4B, TUBB6, U2AF1, U2AF2, VIRMA,
WRNIP1, WTAP, ZC3H18, ZNF410, ZNF561

Set: BL1742 (CDK7)
